tRNA wobble cytosine modification
Xenopus tropicalis, Gene Ontology annotations

The process in which a cytosine at position 34 of a tRNA is post-transcriptionally modified. The wobble nucleoside of the tRNA sequence  (position 34) corresponds to the first position of the anticodon.

Identifier: GO:0002101
Parent terms: is a tRNA wobble base modification
Aspect: biological process
Evidence codes: IBA biological aspect of ancestor

Genes annotated directly (1):
- nat10 (N-acetyltransferase 10 (GCN5-related)): involved in, IBA
